GO0016581 nurd complex
Mus musculus, miEAA, miRWalk GO mature

microRNAs (11):
- mmu-let-7b-5p
- mmu-miR-15a-5p
- mmu-miR-181a-5p
- mmu-miR-190a-5p
- mmu-miR-26a-5p
- mmu-miR-297a-5p
- mmu-miR-30e-5p
- mmu-miR-324-3p
- mmu-miR-340-5p
- mmu-miR-7b-5p
- mmu-miR-9-5p
